Organism: Danio rerio
Source: Gene Ontology annotations
Aspect: molecular function
Evidence codes: IBA biological aspect of ancestor; IDA direct assay; IEA electronic annotation; IMP mutant phenotype; ISS sequence or structural similarity

Genes annotated directly (8):
- crebbpa: enables, IEA; IBA
- kat2a: enables, IEA; ISS
- ep300b: enables, IEA; IBA
- kat2b: enables, IEA; ISS
- kat14: enables, IBA
- naa60 (N-alpha-acetyltransferase 60, NatF catalytic subunit): enables, IBA
- ep300a: enables, IEA; IBA
- kat6a: enables, IMP PMID:15128673; IDA PMID:18469222; IEA; ISS PMID:15128673

Genes annotated directly: enables, IEA (6):
kat5b, kat8, kat6b, crebbpb, gtf3c4, taf1

Further genes annotated to more specific terms (3):
naa40, naa50, meaf6

GO term: histone acetyltransferase activity
Catalysis of the reaction: L-lysyl-[histone] + acetyl-CoA = N6-acetyl-L-lysyl-[histone] + CoA + H+.
Identifier: GO:0004402
Synonyms: histone acetylase activity; histone lysine acetyltransferase activity
Parent terms: is a protein-lysine-acetyltransferase activity; is a histone modifying activity
Child terms with annotated genes: histone H3 acetyltransferase activity (4); histone H4 acetyltransferase activity (6); histone H2A acetyltransferase activity (1); histone H1 acetyltransferase activity (1)
